Organism: Drosophila melanogaster
Source: Gene Ontology annotations
Aspect: molecular function
Evidence codes: IBA biological aspect of ancestor; IDA direct assay; IEA electronic annotation; IGI genetic interaction; IMP mutant phenotype; IPI physical interaction; ISS sequence or structural similarity; NAS non-traceable author statement; TAS traceable author statement

Genes annotated directly (50):
- Ada1-1 (transcriptional Adaptor 1-1): enables, ISS; IBA
- Ada1-2 (transcriptional Adaptor 1-2): enables, ISS; IBA
- arm (armadillo): enables, IDA PMID:10952315; IDA (part of canonical Wnt signaling pathway; occurs in nucleus) PMID:15043810; IPI with lgs, pygo PMID:15043810; IDA (part of canonical Wnt signaling pathway; occurs in nucleus) PMID:21471006; 1 more
- ash2 (absent, small, or homeotic discs 2): enables, IMP (has input br; has input Eip75B; occurs in arthropod fat body; happens during instar larval development) PMID:23197473
- Bap60 (Brahma associated protein 60kD): contributes to, IMP PMID:25180232
- Bfc (Booster for Crq): enables, IDA PMID:34860835
- Bgb (Big brother): enables, IDA PMID:8622696; IPI with run PMID:8622696; IEA; IBA; 1 more
- Bro (Brother): enables, IDA PMID:8622696; IEA; IBA
- CG10555 (uncharacterized protein): enables, ISS; IBA
- CG4546 (uncharacterized protein): enables, IEA
- chm (chameau): enables, IDA PMID:16391236
- crc (cryptocephal): enables, IMP PMID:22912598; IPI with EcR PMID:22912598
- Crtc: enables, IMP PMID:18460334; IBA
- CtBP (C-terminal Binding Protein): enables, IDA PMID:16710294; IBA
- Dlip3 (Dorsal interacting protein 3): enables, IDA PMID:12459265
- dmpd (dampened): enables, IDA PMID:24336107; IBA
- E(bx) (Enhancer of bithorax): enables, IGI with EcR (part of positive regulation of transcription by RNA polymerase II) PMID:16264191
- e(y)3 (enhancer of yellow 3): enables, IMP PMID:15616585
- exd (extradenticle): enables, IDA PMID:9878063
- eya (eyes absent): enables, IMP PMID:26980695
- Hcf (Host cell factor): enables, TAS PMID:12494450; IBA
- lgs (legless): enables, IGI with arm PMID:16005293; IBA
- lncRNA:CR33942 (long non-coding RNA:CR33942): enables, IDA (has input Rel; part of positive regulation of peptidoglycan recognition protein signaling pathway) PMID:35720331
- Lpin (Lipin): enables, IBA; ISS PMID:20977671
- Lpt (Lost PHDs of trr): enables, IDA PMID:22569554; IBA
- Mad (Mothers against dpp): enables, IDA PMID:11071761
- mam (mastermind): enables, IDA PMID:11390662; IEA
- mbf1 (multiprotein bridging factor 1): enables, IDA PMID:12506002
- MED11 (Mediator complex subunit 11): enables, ISS PMID:12021283
- MED17 (Mediator complex subunit 17): contributes to, IDA PMID:12021283
- MED20 (Mediator complex subunit 20): contributes to, IDA PMID:12021283
- MED21 (Mediator complex subunit 21): contributes to, IDA PMID:12021283
- MED31 (Mediator complex subunit 31): contributes to, IDA PMID:12021283
- MED4 (Mediator complex subunit 4): contributes to, IDA PMID:12021283
- MED6 (Mediator complex subunit 6): contributes to, IDA PMID:12021283
- Mrtf: enables, IDA PMID:15314239; IBA
- mu2 (mutator 2): enables, IGI with UniProtKB:P10275 PMID:25934801
- N (Notch): enables, IDA PMID:11390662
- nej (nejire): enables, IGI with ci (has input ci) PMID:10669739; IDA PMID:17635913; IGI with per PMID:17635913; IBA
- NSD (Nuclear receptor binding SET domain protein): enables, IDA (part of positive regulation of peptidoglycan recognition protein signaling pathway; part of positive regulation of transcription by RNA polymerase II; has input Rel) PMID:37176149
- pont (pontin): enables, IMP PMID:11080158; IMP PMID:16087886
- pygo (pygopus): enables, IDA (part of canonical Wnt signaling pathway; occurs in nucleus) PMID:15043810; IGI with arm PMID:15043810; IPI with arm, lgs PMID:15043810; IGI with arm PMID:16005293; 1 more
- Sgf11 (SAGA associated factor 11kDa): enables, IEA
- shn (schnurri): enables, IDA PMID:11071761
- tai (taiman): enables, IDA PMID:11163181; IEA; IBA
- TP53INP (Tumor protein p53 inducible nuclear protein): enables, IDA PMID:20888228; IBA
- trr (trithorax-related): enables, IGI with EcR PMID:14603321; IBA
- Utx (Utx histone demethylase): enables, IPI with EcR, usp PMID:24336022
- vg (vestigial): enables, IDA PMID:9869643
- yki (yorkie): enables, IMP PMID:16096061; IDA PMID:16341207; IDA PMID:18258485; IDA PMID:18313299; 6 more

Genes annotated directly: enables, IBA (35):
CG2962 Spt7 CG11585 MED27 CG7065 CG32564 Spt3 CG11350 MED7 MED16 CG31626 CG6013 kto CG34205 tara MTA1-like srl CG32603 mnb Bx Nnp-1 Muc91C Taf6 CG11584 Saf6
skd CG1368 Taf9 Ada3 tna mia CG34386 Ssdp Snr1 CG13300

Genes annotated directly: enables, IEA; IBA (7):
- e(y)2b (enhancer of yellow 2b)
- Wbp2 (WW domain binding protein 2)
- Ssb-c31a (Single stranded-binding protein c31A)
- Ada2b (transcriptional Adaptor 2b)
- CG17202 (uncharacterized protein)
- e(y)2 (enhancer of yellow 2)
- Ada2a (transcriptional Adaptor 2a)

Complexes and other annotated entities (2):
- Core mediator complex: enables, NAS PMID:11090137
- SAGA complex: enables, NAS PMID:33004486

GO term: transcription coactivator activity
A transcription coregulator activity that activates or increases the transcription of specific gene sets via binding to a DNA-binding transcription factor at a specific genomic locus, either on its own or as part of a complex. Coactivators often act by altering chromatin structure and modifications. For example, one class of transcription coactivators modifies chromatin structure through covalent modification of histones. A second class remodels the conformation of chromatin in an ATP-dependent fashion. A third class modulates interactions of DNA-bound DNA-binding transcription factors with other transcription coregulators. A fourth class of coactivator activity is the bridging of a DNA-binding transcription factor to the general (basal) transcription machinery. The Mediator complex, which bridges sequence-specific DNA binding transcription factors and RNA polymerase, is also a transcription coactivator.
Identifier: GO:0003713
Synonyms: transcription co-activator activity
Parent terms: is a transcription coregulator activity
